# intrinsic apoptotic signaling pathway in response to endoplasmic reticulum stress

Organism: Bos taurus
Source: Gene Ontology annotations
Aspect: biological process
Evidence codes: IBA biological aspect of ancestor; IEA electronic annotation; ISS sequence or structural similarity

The series of molecular signals in which an intracellular signal is conveyed to trigger the apoptotic death of a cell. The pathway is induced in response to a stimulus indicating endoplasmic reticulum (ER) stress, and ends when the execution phase of apoptosis is triggered. ER stress usually results from the accumulation of unfolded or misfolded proteins in the ER lumen.

Genes annotated directly (10):
- ATF4 (activating transcription factor 4): involved in, ISS
- BBC3 (BCL2 binding component 3): involved in, IBA; IEA
- DDIT3 (DNA damage inducible transcript 3): involved in, ISS; IBA
- ERN2 (endoplasmic reticulum to nucleus signaling 2): involved in, IBA
- ERO1A (endoplasmic reticulum oxidoreductase 1 alpha): involved in, ISS
- ITPR1 (inositol 1,4,5-trisphosphate receptor type 1): involved in, ISS
- MAP3K5 (mitogen-activated protein kinase kinase kinase 5): involved in, IBA
- QRICH1 (glutamine rich 1): involved in, ISS; IEA
- RNF186 (ring finger protein 186): involved in, IEA; ISS; IBA
- TRIB3 (tribbles pseudokinase 3): involved in, ISS; IEA

Genes annotated directly: involved in, IEA (9):
- A0AAA9S9T4
- BAG6 (BAG cochaperone 6)
- BAK1 (BCL2 antagonist/killer 1)
- BRSK2 (BR serine/threonine kinase 2)
- CEBPB (CCAAT enhancer binding protein beta)
- DAB2IP (DAB2 interacting protein)
- GSK3B (glycogen synthase kinase 3 beta)
- SELENOK (selenoprotein K)
- TMEM238L (transmembrane protein 238 like)

Identifier: GO:0070059
Synonyms: apoptosis in response to ER stress; apoptosis triggered by ER stress; endoplasmic reticulum stress-induced apoptosis; ER stress-induced apoptosis; intrinsic apoptotic signaling pathway induced by endoplasmic reticulum stress
Parent terms: is a response to endoplasmic reticulum stress; is a intrinsic apoptotic signaling pathway
